Organism: Homo sapiens
Source: ChEA3 tissue library, adipose
Content: genes co-expressed with the factor in samples of this tissue

Co-expressed genes (300):
LRP4, CNOT6LP1, RPS4XP16, RP11-1036E20.7, TIAM2, RP11-603B24.2, PDIA3P1, PCBP2P1, HNRNPA1L3, RP11-364L4.1, XDH, KRT8P33, RP11-350E12.5, NSG1, HLA-G, RPLP0P6, SERPINH1P1, EIF3EP1, TUBAP2, RP11-700P18.1, AC016739.2, TUBBP6, R3HDM2P2, SEPTIN7P7, NACA4P,
CTAGE11P, AC078899.1, PTMAP2, PFN1P1, CYP4F23P, RPSAP53, HLA-K, EIF3LP3, RPL5P29, SFTA3, RP11-295H24.3, YWHAEP5, CTD-2102P23.1, RP4-580O19.2, CTC-471J1.10, EEF1A1P38, RPL7P57, RP5-854E16.2, RP11-90H3.1, PTBP1P, NCOR1P1, CYP2F2P, B3GAT3P1, EEF1A1P29, RP11-286H14.4,
RP1-22N22.1, RP11-334L9.1, RP11-759L5.2, RPL10L, RP13-75G22.1, CTC-448F2.3, XPOTP1, RP11-369G6.2, KRT18P43, HSP90B2P, SP3P, GYG1P3, DDX6P1, SEC14L3, AC125238.2, EIF4A1P10, ANP32AP1, CYCSP48, AC017079.3, HNRNPKP1, RP1-3E10.2, RP5-972B16.2, NPNT, BTF3L4P1, RP11-39C10.1,
RPS4XP19, YWHAQP7, RP11-730G20.2, CTD-2122P11.1, AHCYP7, AC009413.2, RP11-154D3.1, YWHABP1, AC026271.5, PABPC3, ZFYVE9P1, RP11-77P16.1, VTI1BP3, KRT19P1, RPS19P1, RP11-567G24.1, RP11-956A19.1, AC017081.2, PTMAP8, SNX6P1, CCT5P2, RP11-215P8.1, IGBP1P4, UBBP4, ATP6V1E1P1,
ST13P18, RP11-296A18.5, RP11-77I22.4, AC091654.7, ARL2BPP2, CTD-2501O3.2, NKX2-1, SBF1P1, EEF1A1P7, AL138479.3, RP11-104D3.2, CDK7P1, CTNNA1P1, ZNF625-ZNF20, RANP5, RP11-265B8.5, TUBB4BP2, RP1-241P17.4, DYNLL1P3, RP11-385M4.2, CTB-85P21.1, NACA3P, RP11-30M20.1, RP3-406A7.3, TBX4,
EEF1A1P10, RP11-447H19.1, RP5-836E8.1, RP11-361A23.3, EEF1A1P27, FOXA1, CTD-2200P10.1, RP13-93L13.2, RP11-641C17.1, RP11-343B5.1, RP11-272G22.2, PFN1P10, HSPD1P8, TECRP2, OLA1P1, NPM1P52, UBE2L4, TBPL2, RPS23P7, RP11-481K9.4, RP11-7D5.2, PPP1R2P6, RPL4P4, TMPOP2, CCNQP1,
RP1-136J15.5, COX5BP1, BTF3L4P3, RP6-218J18.2, RP11-129H15.4, RP11-829H16.2, AC016716.1, PROS2P, VEZF1P1, ATRNL1, HSP90AB6P, RP11-389O22.4, ATP5F1AP7, IPO8P1, RP11-42O15.2, RP11-252I13.1, RAB6C, HLA-DRB8, RP1-182O16.1, RBMXP1, RP11-168J18.6, RP11-543B16.2, SETP1, RP11-440K22.1, ACTG1P11,
ACTG1P2, RP5-934G17.6, PA2G4P2, RP11-804H8.5, RP11-126D17.1, VPS35P1, GMCL2, MEMO1P3, PIN4P1, AC108039.1, HSPD1P7, RPL10P1, HNRNPH1P3, SUMO1P1, RP4-775C13.1, ENTR1P2, RPL21P6, GSTA7P, RPSAP31, CTD-2061E19.1, RP11-512F24.1, AC111200.7, HMGB1P12, RP11-460I13.6, RP11-329A14.2,
SEPTIN7P8, RPL7P11, NPM1P46, CNOT7P1, BTF3P4, RPL24P4, RP11-458F8.3, EIF4HP1, RPL29P24, UBBP1, RANP6, ARL6IP1P1, RP13-88F20.1, RPS17P2, RP11-452K20.1, RP11-214N15.5, RPL36AP6, AC114755.4, NPM1P43, CTAGE1, HNRNPCP10, FOXJ1, RPS8P3, RP11-166J22.1, EEF1A1P15,
RP11-313E4.1, RP3-406A7.1, AC104076.2, RPSAP23, SLC31A1P1, CDV3P1, HMGN2P40, PSMC1P3, AC010492.2, PCNPP3, RP3-417G15.1, SUMO4, RP11-288C17.1, RP11-229A12.2, RP11-147K6.2, RP11-347H15.2, RPL21P13, EXOC5P1, EIF5AP2, CNN2P10, PSMC1P11, RPSAP28, RP11-275F13.3, TBCAP1, CTC-398G3.2,
AF131215.1, RPL31P11, RP11-172C16.4, BRWD1P1, RP11-204K16.1, RPS8P6, KB-1205A7.1, AC068137.13, RP11-1084J3.1, AC006445.6, PRKAR1AP1, RPSAP25, ATP5F1BP1, RP4-803A2.1, EEF1A1P17, H3P38, CDKL2, CYCSP33, HNRNPA1P64, RP11-666O2.5, RP11-379K17.5, EEF1A1P16, CALM2P3, TUBB8P6, C1GALT1P1,
HNRNPA1P18, RP11-416L21.2, BTF3P7, RP3-514P16.1, RP11-490K7.1, CCT4P1, DCAF8L2, RPS4XP21, RPL12P21, RPSAP11, CTD-2538A21.1, ATP5MC2P1, RPL17P51, RP11-367J7.4, TUBB8P9, GOLM2P1, PFN1P11, MTHFD1P1, RPL4P2, PKLR, RP11-356M20.1, EIF4A1P6, TCP1P1, BTBD10P1, PMPCAP1

Transcription factor: PRDM6 (PR/SET domain 6)
